# WNK4 (WNK lysine deficient protein kinase 4)

Organism: Homo sapiens
Source: KEA3, GTEx.coexp library
Content: genes co-expressed with the kinase across GTEx samples

Co-expressed genes (300):
ABHD11, ABHD17C, ABO, ADH7, AFDN-DT, AGR3, ANKDD1B, ANKRD40CL, ANO7, AOC1, AP1M2, AQP2, ARFIP1, ARHGAP8, ARHGEF16, ARRDC1, ATOH1, ATP10B, ATP2C2-AS1, ATP8B1, B3GNT3, B3GNT6, B4GALNT2, BAIAP2L1, BAIAP2L2,
BARX2, BCL2L15, BEST2, BEST4, BIK, C1orf116, C1orf210, C9orf152, CA12, CA7, CALML4, CANT1, CAPN1, CAPN14, CAPN5, CASP6, CBR3-AS1, CD2AP, CD9, CDC42EP5, CDCP1, CDH1, CDH17, CDKN2B, CDKN2B-AS1,
CDX1, CDX2, CEACAM1, CEACAM5, CEACAM7, CES2, CES3, CHST5, CLCA1, CLCA4, CLDN3, CLDN4, CLDN7, CLRN3, CORO1B, CORO2A, COXFA4L3, CREB3L4, CRNN, CRYBG1, CSTA, CTNND1, CYP4F35P, DOK4, DOLPP1,
DQX1, DSC2, DSG2, ECM1, EHF, ELF3, EMP1, ENTPD5, ENTPD8, EPCAM, EPRS1, EPS8L2, EPS8L3, ERBB2, ERBB3, ERN2, ESRP2, ETHE1, EYA2, FAM135A, FAM3D, FOXA1, FOXH1, FOXI2, FUT3,
FUT6, FXYD3, FXYD4, GAL3ST2, GALE, GALNT12, GALNT7, GAU1, GBP6, GCNT3, GDPD3, GGT6, GIPC1, GMDS, GOLPH3L, GPA33, GPR15LG, GPR39, GSKIP, GSR, GSS, GUCY2C, HDAC1, HEPACAM2, HHLA2,
HOXA1, HOXA11-AS, HOXB13, HOXB5, HOXB6, HOXB9, HSD11B2, HTR3E, IHH, ILDR1, ISX, KCNJ1, KLKP1, KRT19, KRT20, KRT4, KRT8, KRTCAP3, LGALS3, LGALS4, LINC01559, LINC01637, LINC02023, LINC02057, LINC02313,
LINC02441, LIPH, LLGL2, LPAR5, LRATD1, LRATD2, LRRC19, LRRC31, MAL, MALL, MARVELD3, MBOAT1, MEAK7, MGAT4B, MIR429, MISP, MTMR11, MUC12, MUC13, MUC20, MUC21, MUC4, MYB, MYO5B, NAAA,
NADSYN1, NANS, NHERF1, NHERF4, NIBAN2, NOX1, NXPE1, NXPE2, NXPE4, OMP, OR7E14P, OR7E91P, OTOP2, PADI1, PAK4, PAQR5, PAX9, PFKL, PHACTR4, PHGR1, PIGR, PIGZ, PLA2G10, PLEKHA7, PLEKHG6,
PLS1, PPP1R14D, PRAC1, PRKAB1, PROM2, PRR15, PRSS8, PTK6, PTPRF, PYY, RAB25, RASSF7, RBM47, REP15, RNF223, RNF43, RNPEP, RXFP4, S100A10, S100A14, S100A16, SACK1E, SAMD5, SATB2, SATB2-AS1,
SCAMP2, SCIN, SCNN1A, SCNN1B, SCNN1G, SDCBP2, SELENBP1, SERINC2, SH2D4A, SH3BGRL2, SHROOM3, SIM2, SLC22A23, SLC25A5, SLC26A2, SLC26A3, SLC35A3, SLC37A1, SLC44A3, SLC44A4, SLC45A3, SLC67A1-AS, SLC9A2, SLC9A3, SMAGP,
SMIM22, SMIM31, SOWAHB, SPDEF, SPINT1, SPINT1-AS1, SPRR3, SQOR, SSH3, ST14, ST6GALNAC1, STAP2, STX19, STYK1, TINAG, TJP3, TMC4, TMEM141, TMEM171, TMEM184A, TMEM45B, TMEM54, TMEM72, TMPRSS11B, TMPRSS11BNL,
TMPRSS2, TMPRSS4, TP53I3, TPSG1, TRABD2A, TRPM4, TSPAN1, TSPAN8, TTC22, TTLL12, TXN, TXNDC17, UGDH, UGT1A10, UGT1A7, UGT2B17, URAD, USH1C, VILL, VPS25, VPS4B, ZDHHC13, ZG16, ZNF185, ZNF823
